Organism: Drosophila melanogaster
Source: FlyEnrichr library GO Biological Process 2018
Set type: genes annotated to a Gene Ontology biological process

Genes (14):
ATPsynB, ATPsynbeta, ATPsynbetaL, ATPsynC, ATPsynD, ATPsyndelta, ATPsynE, ATPsynepsilonL, ATPsynG, ATPsyngamma, ATPsynGL, blw, CLS, sun

Set: ATP biosynthetic process (GO:0006754)
